# GOBP_INTESTINAL_EPITHELIAL_CELL_DEVELOPMENT

Organism: Mus musculus
Source: MSigDB 2026.2.Mm, GO biological process

intestinal epithelial cell development

Members (20):
- C1galt1 (core 1 synthase, glycoprotein-N-acetylgalactosamine 3-beta-galactosyltransferase, 1)
- Cdh1 (cadherin 1)
- Dicer1 (dicer 1, ribonuclease type III)
- Gsdmc2 (gasdermin C2)
- Hif1a (hypoxia inducible factor 1, alpha subunit)
- Hoxa5 (homeobox A5)
- Il6st (interleukin 6 signal transducer)
- Klf5 (Kruppel-like transcription factor 5)
- Mir203 (microRNA 203)
- Mir7-1 (microRNA 7-1)
- Mir7-2 (microRNA 7-2)
- Nkx3-2 (NK3 homeobox 2)
- Prdm1 (PR domain containing 1, with ZNF domain)
- Spdef (SAM pointed domain containing ets transcription factor)
- Src (src proto-oncogene, non-receptor tyrosine kinase)
- Tigar (Trp53 induced glycolysis regulatory phosphatase)
- Tlr9 (toll-like receptor 9)
- Tmigd1 (transmembrane and immunoglobulin domain containing 1)
- Yap1 (yes-associated protein 1)
- Yipf6 (Yip1 domain family, member 6)

Exact source: GO:0060576
